Organism: Arabidopsis thaliana
Source: Gene Ontology annotations
Aspect: molecular function
Evidence codes: IBA biological aspect of ancestor; IDA direct assay; IEA electronic annotation

Genes annotated directly (5):
- AT1G72290: enables, IEA
- AT1G48530 (proteasome inhibitor-like protein): enables, IEA
- KTI1: enables, IDA PMID:19825555; IEA; IBA
- AT1G71950: enables, IDA PMID:28223360
- AT3G53970 (proteasome inhibitor-like protein): enables, IEA

Genes annotated directly: enables, IEA; IBA (5):
AT1G17860, AT1G73325, AT3G04320, AT3G04330, DR4

Further genes annotated to more specific terms (34):
CCP3, AT5G43570, TI2, SERPIN1, AT5G05040, AT4G16500, SRP3, AT2G38870, AT1G62160, AT5G05110, AT3G46860, AT1G03710, TI1, AT1G64010, CYSB, UPI, AT3G50020, RING, AT2G35580, AT3G45220, AT3G61980, CYSA, AT1G62170, AT1G51330, AT2G38900,
AT1G72060, CYS1, CYS2, AT1G63280, AT2G26390, AT5G45277, AT2G37435, AT5G47550, SRP2

GO term: endopeptidase inhibitor activity
Binds to and stops, prevents or reduces the activity of an endopeptidase.
Identifier: GO:0004866
Parent terms: is a peptidase inhibitor activity; is a endopeptidase regulator activity
Child terms with annotated genes: serine-type endopeptidase inhibitor activity (23); cysteine-type endopeptidase inhibitor activity (13)
